# TFE3 (transcription factor binding to IGHM enhancer 3)

Organism: Homo sapiens
Source: ChEA3 tissue library, urinary
Content: genes co-expressed with the factor in samples of this tissue

Co-expressed genes (300):
GPR108, SDF4, CD151, SLC39A13, TMEM214, ITGB5, BCAR1, ZYX, RRAS, BCL2L1, TNIP1, RUSC2, MGAT4B, SLC39A1, LMF2, FAM234A, ERGIC1, CLCN7, PLBD2, MYO1C, CUEDC1, PNPLA6, SLC39A7, SIRPA, PTPA,
FAM219A, NFE2L1, SLC35B2, PHC2, IGSF8, SHISA4, WBP2, LAMP1, NFKB2, LRP10, EDEM2, VAT1, CAPNS1, RELA, ABCF3, CLSTN1, PISD, TRIP10, TBC1D25, DRAP1, APMAP, SNX8, RAB5C, GRINA, SPRYD3,
TAF6, YKT6, NAPA, SNPH, TM9SF4, PTPN1, TPD52L2, PGAP6, GNA12, C11orf68, PIP4P1, CTSA, RIC8A, ZMIZ2, CYB5R3, DAPK3, CALR, ARF3, GLB1, GRN, SLC12A4, NR1H2, TNIP2, FPGS, ABTB2,
WDR1, P4HB, BOK, GSS, ATOSB, RHOC, PHETA1, PIGT, ARL8A, ARFGAP1, UBE2Z, EPS8L2, PITPNM2, UBAP1, CDK9, MAPK11, HPS1, PACSIN2, SORBS3, FLOT1, PXDC1, TNFAIP1, ARAF, BMP1, DNAJB2,
PPP2R5B, SEC61A1, RBCK1, MOGS, CTSZ, SLC10A3, MAPKAPK2, RUSF1, AP2M1, RXRB, ENTPD6, SFXN3, TSPAN17, CLCF1, UBTD1, GGT7, PEA15, RAB11FIP5, TAX1BP3, RTL8C, ARSA, SHARPIN, SH3BP4, PHF1, MAFG,
MLF2, GTF2H4, ZFYVE27, MANBAL, SBNO2, TTYH3, RHBDF1, TSPAN4, AJUBA, PIP5K1C, VPS37C, SLC75A1, GNB2, L1CAM, YIPF3, CNPY3, GAS2L1, ATG9A, MAP3K6, ISY1-RAB43, PVR, ZFAND3, DOK4, ABCD1, PI4K2A,
PFKP, CLIP2, ITGB3, FBXW5, TPRA1, MAN2B1, HECTD3, TMEM109, GALE, SH3BP5L, NCSTN, DPP7, KIF1C, SEC24C, GPR137, C11orf24, LATS2, MTCH1, FSTL3, AGRN, TESK1, MMP14, RETREG2, RNF31, PARP3,
PXN, NECTIN2, POR, A4GALT, SYDE1, ACTN1, RING1, RAB35, CTIF, RABGGTA, GNB1, LYPLA2, GAS6, PLEKHM2, NPEPL1, COPS7A, SPNS2, STARD3, PPP1R18, PYGB, TRIM47, ACTN4, GDI1, ITGA3, MOSPD3,
PDLIM7, GANAB, AP2A1, SNAPC2, LOXL2, PRKCSH, OTUD5, CARD19, KLF16, NDST1, MFGE8, TMEM184B, R3HDM4, FLOT2, RALY, PLOD1, EHD2, COL18A1, TMEM63B, TRAPPC14, SNX12, ACTR1B, DNASE1L1, ACADVL, USB1,
ZDHHC8, SQSTM1, MMP24, HKDC1, TMEM259, APLP2, CD99L2, MSN, STXBP2, AP1S1, FLII, PLPPR2, RELB, ZBTB22, DKK3, AMDHD2, PPP2CB, KCTD10, RHBDD2, ZFPL1, SMIM29, PRXL2B, MICAL1, CPTP, BSG,
M6PR, PLOD3, CHPF, SLC35A4, MGLL, ATP11A, RP1-130H16.18, HGS, DUSP3, KCNIP3, SYVN1, SDC4, NUCB1, ACSS2, MFSD12, PSKH1, CRTAP, NCS1, SEZ6L2, NRBP2, SREBF2, SUMF2, LEMD2, UBXN6, TMEM222,
NATD1, SPATA20, TWF2, YIPF2, GNAI2, RETSAT, UBE2H, RASSF7, OPTN, CLSTN3, SHKBP1, CNOT12, RER1, PITPNM1, STIM1, NUDT18, TGFB1, XXBAC-BPG246D15.9, MT2A, BORCS8-MEF2B, CHMP1A, MYH9, LAMB2, LZTS2, ZBTB4
